Cell type: Lymphoid cells, Heart
Species: Homo sapiens
Database: ScType database
Tissue: Heart

Expressed markers (15):
ANTXRLP1, CD3G, CRTAM, CXCR6, FCRL2, GZMB, GZMK, KLRC2, LINC00861, PRF1, RP11-94L15.2, SH2D1A, SH2D1B, VPREB3, XCL1
